Gene set: PMC8320746-Table 4.xlsx-Down-regulated proteins-Unnamed 2
Species: Homo sapiens
Database: Enrichr library Rummagene signatures
Study: PMC8320746
Set type: gene sets mined from supplementary tables of open-access papers
Resource: https://rummagene.com/

Labelled down (105):
- COL12A1 (collagen type XII alpha 1 chain)
- LOXL3 (lysyl oxidase like 3)
- ITGB5 (integrin subunit beta 5)
- CTHRC1 (collagen triple helix repeat containing 1)
- NRP2 (neuropilin 2)
- RUNX1 (RUNX family transcription factor 1)
- ANTXR1 (ANTXR cell adhesion molecule 1)
- OLFML3 (olfactomedin like 3)
- HBA1 (hemoglobin subunit alpha 1)
- SH3BGRL (SH3 domain binding glutamate rich protein like)
- PDLIM4 (PDZ and LIM domain 4)
- SERPINB2 (serpin family B member 2)
- PAF1 (PAF1 component of Paf1/RNA polymerase II complex)
- PDGFRB (platelet derived growth factor receptor beta)
- GXYLT2 (glucoside xylosyltransferase 2)
- HAPLN1 (hyaluronan and proteoglycan link protein 1)
- QPCT (glutaminyl-peptide cyclotransferase)
- PTTG1IP (PTTG1 interacting protein)
- COL18A1 (collagen type XVIII alpha 1 chain)
- SYT11 (synaptotagmin 11)
- SOD1 (superoxide dismutase 1)
- AACS (acetoacetyl-CoA synthetase)
- HBA2 (hemoglobin subunit alpha 2)
- AK1 (adenylate kinase 1)
- CCDC80 (coiled-coil domain containing 80)
- HTRA1 (HtrA serine peptidase 1)
- UGDH (UDP-glucose 6-dehydrogenase)
- PTX3 (pentraxin 3)
- CPNE3 (copine 3)
- MFAP2 (microfibril associated protein 2)
- NEO1 (neogenin 1)
- SPARC (secreted protein acidic and cysteine rich)
- CTSK (cathepsin K)
- ATP6V1B2 (ATPase H+ transporting V1 subunit B2)
- RNF13 (ring finger protein 13)
- TIMP2 (TIMP metallopeptidase inhibitor 2)
- LOXL2 (lysyl oxidase like 2)
- NRP1 (neuropilin 1)
- COL5A1 (collagen type V alpha 1 chain)
- FTH1 (ferritin heavy chain 1)
- SLIT3 (slit guidance ligand 3)
- ADAM8 (ADAM metallopeptidase domain 8)
- MYH10 (myosin heavy chain 10)
- MRC2 (mannose receptor C-type 2)
- FEN1 (flap structure-specific endonuclease 1)
- S100A13 (S100 calcium binding protein A13)
- PDLIM3 (PDZ and LIM domain 3)
- NUTF2 (nuclear transport factor 2)
- COL5A2 (collagen type V alpha 2 chain)
- CREB3L1 (cAMP responsive element binding protein 3 like 1)
- PRELP (proline and arginine rich end leucine rich repeat protein)
- SCPEP1 (serine carboxypeptidase 1)
- COL11A1 (collagen type XI alpha 1 chain)
- GALE (UDP-galactose-4-epimerase)
- KRT19 (keratin 19)
- DCHS1 (dachsous cadherin-related 1)
- ST3GAL1 (ST3 beta-galactoside alpha-2,3-sialyltransferase 1)
- CHST6 (carbohydrate sulfotransferase 6)
- CEMIP2 (cell migration inducing hyaluronidase 2)
- CHST5 (carbohydrate sulfotransferase 5)
- LUM (lumican)
- ITM2A (integral membrane protein 2A)
- SDCBP (syndecan binding protein)
- THBS2 (thrombospondin 2)
- ITGA8 (integrin subunit alpha 8)
- XIRP1 (xin actin binding repeat containing 1)
- COL6A3 (collagen type VI alpha 3 chain)
- LRRN4 (leucine rich repeat neuronal 4)
- BRD4 (bromodomain containing 4)
- COL1A1 (collagen type I alpha 1 chain)
- ATP6V0C (ATPase H+ transporting V0 subunit c)
- ATP6V1C1 (ATPase H+ transporting V1 subunit C1)
- SGCE (sarcoglycan epsilon)
- IGFBP2 (insulin like growth factor binding protein 2)
- FHL1 (four and a half LIM domains 1)
- DCN (decorin)
- COL3A1 (collagen type III alpha 1 chain)
- UBA52 (ubiquitin A-52 residue ribosomal protein fusion product 1)
- FGFRL1 (fibroblast growth factor receptor like 1)
- MAT1A (methionine adenosyltransferase 1A)
- EDA2R (ectodysplasin A2 receptor)
- MPZL1 (myelin protein zero like 1)
- MT-ND5 (mitochondrially encoded NADH dehydrogenase 5)
- ANXA6 (annexin A6)
- TSPAN6 (tetraspanin 6)
- MCM3 (minichromosome maintenance complex component 3)
- MFGE8 (milk fat globule EGF and factor V/VIII domain containing)
- BLMH (bleomycin hydrolase)
- STOM (stomatin)
- TXNDC17 (thioredoxin domain containing 17)
- FBLN1 (fibulin 1)
- THBS4 (thrombospondin 4)
- RHOB (ras homolog family member B)
- COL2A1 (collagen type II alpha 1 chain)
- ATP6V1A (ATPase H+ transporting V1 subunit A)
- GAS1 (growth arrest specific 1)
- MMEL1 (membrane metalloendopeptidase like 1)
- BNIP3L (BCL2 interacting protein 3 like)
- DKK3 (dickkopf Wnt signaling pathway inhibitor 3)
- COL4A5 (collagen type IV alpha 5 chain)
- TMEM263 (transmembrane protein 263)
- FNDC3B (fibronectin type III domain containing 3B)
- COL1A2 (collagen type I alpha 2 chain)
- PLOD2 (procollagen-lysine,2-oxoglutarate 5-dioxygenase 2)
- ADAM9 (ADAM metallopeptidase domain 9)
